Organism: Homo sapiens
Source: Harmonizome dataset DepMap CRISPR Gene Dependency
Set type: cell line
Association: gene-cell line associations by sensitivity of cell line to gene knockdown
Measurement: relative cell proliferation

Genes (432):
CD247 MC2R LEF1 CD3G ZAP70 UGT2B7 LDLRAD4 CD3E MAML1 KEL BCL11B MVP GFI1 PSEN1 STX1B THBS2 FEM1A ACOT4 CTBP1 ITCH TTC31 VENTX PTPRN2 HSD3B7 RNASE8
ARHGEF40 DGLUCY RBPJ SPDYE4 TCF12 ITGAD RARRES2 ALDH7A1 RAET1L IFT122 NCSTN MBP LIMD1 SEC23A C2CD5 SALL3 CCDC180 OR8H1 MEX3C GBX1 BIN2 PTCRA PER2 EPN1 DEPDC5
STMN1 RFFL PSENEN CLDN4 CUEDC1 TRPV5 SIAH3 NPRL2 RHOH TMEM94 RADIL ZG16 VWA8 RAMP3 PIANP TNIP2 LRRC8C HTR1A PIP KCTD5 HOPX MYT1L PTP4A3 ZNF775 NHLH1
LEFTY1 HTR7 SERPINB7 LYPLA2 DGKZ CD5 MAPK14 RUNX1 MYO5C PIGZ ORAI3 COPS7B TNF PRSS53 LRP3 ABCC3 FAM161B PRR23C VPS37C AOC1 TCF3 CAVIN1 PIK3R1 OXCT2 SAXO4
ZNF674 OR9A2 MTR PRB2 OSBPL7 PLPPR4 UPF3B ASPHD1 UGT2A3 SLC6A8 FAM124A FBXO10 PRSS50 TSC1 ERICH5 EXOC3L1 UGT3A2 LATS2 KIRREL1 TWIST2 XPO6 CD3D RNF39 EXTL1 TINAGL1
OR2M7 NLRP13 RNASE7 DCDC2 MRGPRE SLC26A1 SUCLA2 TRIM72 PTP4A2 MS4A4A RCN1 RTL1 HELT RNF113B GRK7 ZNF514 ZNF629 H1-7 ARMS2 CCDC106 GORASP1 PGCKA1 ADARB1 ADGRB2 IMPDH1
H3-5 PVR ST3GAL5 LCP2 GPR6 SLX9 OOEP SPEM1 IGSF3 METTL2B GTF2H5 OGDHL EPHA1 PRG3 POLR3GL WDR86 ITGAM SLC45A1 DEFB124 LCK ZNF843 KLHL17 BAHD1 CXCL1 SHD
PKP2 CUL7 HES2 SMARCC1 UST RFPL3 NMBR MTUS2 MYB ARSJ ABTB3 LCE3C TREM2 GJB1 SUCLG1 TPPP ST6GALNAC6 CSDC2 DUOX2 IFITM2 FOXE1 SLC1A5 PPY TRIM15 ZNF646
POTEC MPEG1 SYT7 KSR2 PNMA8B FMO1 POU3F1 ESYT2 KCNK16 IGF2BP3 SPATA31A3 TRIM40 SOX4 EDDM3A RNF126 HCK CCNB1IP1 NPPB CHGB FNDC5 DAB2IP SESN2 GALR1 ATP2A1 BARHL1
CLEC2L LYZL4 HAVCR1 CCDC9B ZNF366 CTRB1 MAP2K3 FOXL2NB SHANK1 TPK1 SLC22A17 MARVELD2 SCAF8 HDC TRABD FRS3 TRPM1 CBFB SPRN TAFA3 MICU3 ALX3 GSC COL6A2 OGFOD3
PGC FARP1 MSC PRAMEF20 CLDN3 TSC2 OR11H4 PLAC8 CCAR2 SLC14A2 LCOR QPRT BMP3 PSME1 LHFPL2 PACS2 CLIC6 USP35 NEUROD2 ADRA2B PAN2 CRYAA CEND1 GZMH PRPH
GTPBP2 HCN2 C1QTNF9B TMEM63B SLC11A1 IL24 ANO9 FBLN5 PRSS8 MAB21L4 CARTPT ZMYM6 CRYBA4 DOT1L MAP3K4 BHLHA15 PCDH20 C20orf96 ADPRHL1 RAB2B KIAA1671 FAM110B GJD2 WWC1 RIPK3
LRRC55 DHX29 SDC1 ARMH1 FRG2C UBR1 AMZ1 CGAS TGM4 LCE1B RELN TEKT4 THSD1 SEMA3G ZNF679 PER1 LHX8 KRTAP10-11 ASIC3 ABCB9 PLEKHS1 SSBP2 HDAC11 DLL3 LCE3B
ECEL1 GPR108 KCNJ4 GJD4 AQP5 CD164L2 ECT2L BDKRB1 MTA2 FBXL19 SFRP4 SLC20A1 OR10G3 KLHL14 FOXJ2 USP21 UNC13D CDSN DRD2 GSG1L EXOC3L4 SERPINB2 CPQ ZEB1 TRPV4
ERMARD FRZB ARMC5 C1orf210 TM4SF5 ZNF683 RNF152 ANKRD2 ATG4B DMRTA2 TNNT2 KLF8 ZDHHC5 IL21R ZNF19 OTP PIMREG KIF19 KHDC1 NDRG2 ACKR5 CAMP CACNG2 CYP2C18 SLC43A2
VN1R4 C1QTNF9 EML1 MTNR1B TPBG KCNH2 C5AR1 ARL11 RUNX3 POTEH NEK6 GNB3 PIDD1 CEP68 SOFU1 CPNE7 MUC5B SMUG1 KPNA3 ITGA7 OR6N2 CNOT12 ITGA10 RGS7BP GATA3
FAM167A NOS1AP OR10J5 SNX29 PLEKHH3 CIMIP7 TMX1 LYPD5 NOVA2 STBD1 SLC5A2 JPH4 GPRIN3 SPATC1 ADCY3 PPP1R13L RTP2 DPPA2 TICAM2 SPATA46 PAXIP1 OR6V1 APOF IQCE CNTNAP3
ACOT12 MAPKAPK2 WWC2 LDB3 UCN2 MELTF KCTD9

Gene set: SUPT1
Link: https://depmap.org/portal/cell_line/ACH-000953
